PMC6703304 F1
Homo sapiens, Enrichr library PFOCR Pathways 2023

Study: PMC6703304
Set type: genes read from a pathway figure of a published paper
Resource: https://pfocr.wikipathways.org/

Genes (32):
- IFNA1 (interferon alpha 1)
- IFNA10 (interferon alpha 10)
- IFNA11
- IFNA12
- IFNA13 (interferon alpha 13)
- IFNA14 (interferon alpha 14)
- IFNA15
- IFNA16 (interferon alpha 16)
- IFNA17 (interferon alpha 17)
- IFNA2 (interferon alpha 2)
- IFNA21 (interferon alpha 21)
- IFNA4 (interferon alpha 4)
- IFNA5 (interferon alpha 5)
- IFNA6 (interferon alpha 6)
- IFNA7 (interferon alpha 7)
- IFNA8 (interferon alpha 8)
- IFNA9
- IFNAB
- IFNAR1 (interferon alpha and beta receptor subunit 1)
- IFNAR2 (interferon alpha and beta receptor subunit 2)
- IFNE (interferon epsilon)
- IFNG (interferon gamma)
- IFNGR1 (interferon gamma receptor 1)
- IFNGR2 (interferon gamma receptor 2)
- IFNK (interferon kappa)
- IL10RB (interleukin 10 receptor subunit beta)
- IRF9 (interferon regulatory factor 9)
- JAK1 (Janus kinase 1)
- JAK2 (Janus kinase 2)
- STAT1 (signal transducer and activator of transcription 1)
- STAT2 (signal transducer and activator of transcription 2)
- TYK2 (tyrosine kinase 2)
